GO term: elongator holoenzyme complex
Species: Candidozyma auris
Database: Gene Ontology annotations
Description: A heterohexameric protein complex composed two discrete heterotrimeric subcomplexes that is involved in modification of wobble nucleosides in tRNA.
Identifier: GO:0033588
Parent terms: is a intracellular protein-containing complex; is a catalytic complex
Aspect: cellular component
Evidence codes: IEA electronic annotation

Genes annotated directly (1):
- CJI97_003819: part of, IEA
